# factorcmet

Organism: Homo sapiens
Source: Harmonizome dataset GeneRIF Biological Term Annotations
Set type: biological term
Association: gene-biological term associations from literature-supported statements describing functions of genes
Measurement: association by literature curation

Genes (7):
- AKT1 (AKT serine/threonine kinase 1)
- EGFR (epidermal growth factor receptor)
- HGF (hepatocyte growth factor)
- HGFAC (HGF activator)
- HIF1A (hypoxia inducible factor 1 subunit alpha)
- MET (MET proto-oncogene, receptor tyrosine kinase)
- XIAP (X-linked inhibitor of apoptosis)
